Organism: Mus musculus
Source: Mouse Genome Informatics, Mammalian Phenotype annotations of single-gene genotypes

Genes whose perturbation gives this phenotype (2):
- Mapk9 (mitogen-activated protein kinase 9): Mapk9<tm1Flv>/Mapk9<tm1Flv> PMID:15375216
- Nipal4 (NIPA-like domain containing 4): Nipal4<tm1Akih>/Nipal4<tm1Akih> PMID:29174370

Phenotype: increased keratohyalin granule number
increased number of the irregularly shaped basophilic granules in the cells of the stratum granulosum of the epidermis that may play a role in keratinization and barrier function
Identifier: MP:0009604
Synonyms: increased keratohyaline granule number
Parent terms: is a abnormal keratohyalin granule morphology
